# FSD1L

Organism: Homo sapiens
Source: miEAA, NPInter mature

microRNAs (37):
hsa-miR-186-3p, hsa-miR-708-3p, hsa-miR-23b-3p, hsa-miR-340-3p, hsa-miR-130a-3p, hsa-miR-599, hsa-miR-34a-3p, hsa-miR-126-3p, hsa-miR-630, hsa-miR-34b-3p, hsa-miR-921, hsa-miR-597-5p, hsa-miR-23a-3p, hsa-miR-4257, hsa-miR-181a-3p, hsa-miR-548m, hsa-miR-4305, hsa-miR-1915-3p, hsa-miR-587, hsa-miR-181d-5p, hsa-miR-181c-3p, hsa-miR-1262, hsa-miR-374a-3p, hsa-miR-3133, hsa-miR-145-3p,
hsa-miR-196a-3p, hsa-miR-337-3p, hsa-miR-944, hsa-miR-4262, hsa-miR-548c-3p, hsa-miR-548u, hsa-miR-3159, hsa-miR-181b-5p, hsa-miR-513a-3p, hsa-miR-3173-3p, hsa-miR-153-3p, hsa-miR-143-3p
